Disease: autosomal recessive limb-girdle muscular dystrophy type 27
Species: Rattus norvegicus
Database: Rat Genome Database disease ontology annotations
Description: An autosomal recessive limb-girdle muscular dystrophy characterized by progressive muscle weakness primarily affecting the lower limbs and resulting in walking difficulty or loss of ambulation that has material basis in homozygous or compound heterozygous mutation in the JAG2 gene on chromosome 14q32.
Identifier: DOID:0061133
Synonyms: LGMDR27; MUSCULAR DYSTROPHY, LIMB-GIRDLE, AUTOSOMAL RECESSIVE 27
Parent terms: is a autosomal recessive limb-girdle muscular dystrophy
Evidence codes: ISO sequence orthology

Genes annotated directly (1):
- Jag2 (jagged canonical Notch ligand 2): ISO from OMIM; ISO from ClinVar PMID:25741868
